Compound: PD225926
Species: Homo sapiens
Database: Probes & Drugs

Targets (6):
- POLB (DNA polymerase beta): biochemical pActivity 4.3
- KMT2A (lysine methyltransferase 2A): biochemical pActivity 4.95
- MCL1 (MCL1 apoptosis regulator, BCL2 family member): biochemical pActivity 5.51
- MAPT (microtubule associated protein tau): biochemical pActivity 4.65
- USP2 (ubiquitin specific peptidase 2): biochemical pActivity 4.55
- MEN1 (menin 1): biochemical pActivity 4.95
